Organism: Mus musculus
Source: MSigDB 2026.2.Mm, GO biological process

Members (8):
Cltc, Dnajc6, Gak, Hspa8, Sh3gl1, Shisa5, Synj1, Vps4a

Gene list: GOBP_VESICLE_UNCOATING
vesicle uncoating
Exact source: GO:0072319
